Phenotype: increased tibialis anterior weight
Species: Rattus norvegicus
Database: Rat Genome Database, Mammalian Phenotype annotations
Description: increase in the weight of the muscle of the shin that is responsible for dorsiflexion and inversion of the foot
Identifier: MP:0009427
Synonyms: increased TA weight
Parent terms: is a abnormal tibialis anterior weight

Genes whose perturbation gives this phenotype (1):
- Dmd (dystrophin): PMID:25005781
